Organism: Homo sapiens
Source: Enrichr library HuBMAP ASCTplusB augmented 2022
Set type: marker genes of a cell type
Resource: https://hubmapconsortium.github.io/ccf-asct-reporter/

Genes (101):
- KRTAP5-6 (keratin associated protein 5-6)
- RP11-270B14.1
- RP11-270C12.3
- RP11-270F18.2
- RP11-270L13.1
- RP11-270M14.1
- RP11-271C24.3
- RP11-271K11.1
- RP11-271K11.5
- RP11-271K11.6
- RP11-272G22.1
- RP11-272G22.2
- RP11-272G22.3
- RP11-272J7.6
- RP11-272L13.2
- RP11-272L13.4
- RP11-272M24.2
- RP11-272P10.3
- RP11-273P3.1
- RP11-274B18.3
- RP11-274B21.1
- RP11-274B21.12
- RP11-274B21.13
- RP11-274B21.2
- RP11-274B21.3
- RP11-274B21.4
- RP11-274B21.5
- RP11-274E6.1
- RP11-274E7.1
- RP11-274E7.2
- RP11-274J15.2
- RP11-281B1.2
- RP11-281H11.2
- RP11-281J9.1
- RP11-281O15.2
- RP11-281O15.5
- RP11-281O15.7
- RP11-281P11.1
- RP11-282M16.1
- RP11-282M24.1
- RP11-283C24.2
- RP11-284B18.3
- RP11-284H12.1
- RP11-284L19.1
- RP11-285A15.1
- RP11-285M22.2
- RP11-286B5.1
- RP11-286H14.1
- RP11-286H14.2
- RP11-286H14.4
- RP11-286N22.8
- RP11-287D1.3
- RP11-287F9.1
- RP11-287J9.1
- RP11-288C17.1
- RP11-288C17.3
- RP11-288D15.1
- RP11-288E14.2
- RP11-288G3.3
- RP11-288G3.4
- RP11-288H12.3
- RP11-288K12.1
- RP11-289A15.1
- RP11-289E15.1
- RP11-289I10.2
- RP11-289I10.3
- RP11-289K10.1
- RP11-28B23.1
- RP11-28O3.1
- RP11-28P17.3
- RP11-290D2.5
- RP11-290H9.2
- RP11-290I21.2
- RP11-290L1.4
- RP11-290L1.6
- RP11-290L1.7
- RP11-290L7.3
- RP11-290L7.5
- RP11-290O12.1
- RP11-290P14.2
- RP11-291C6.1
- RP11-291H24.1
- RP11-291L19.1
- RP11-291L22.9
- RP11-291O7.1
- RP11-292B8.2
- RP11-292I17.1
- RP11-292K15.1
- RP11-292K15.2
- RP11-293A21.2
- RP11-293B20.2
- RP11-293B7.1
- RP11-293D9.2
- RP11-293F5.8
- RP11-293G6__B.8
- RP11-293I14.2
- RP11-293K19.1
- RP11-294C11.1
- RP11-294C11.10
- RP11-294C11.11
- RP11-294C11.3

Set: keratinocyte - Large Intestine
